Relations of Homo sapiens DEFB131A in curated interaction databases, through Pathway Commons

DEFB131A interacts with AHNAK2 (BioGRID) [PMID 33961781]; LRRC8A (BioGRID) [PMID 33961781]; RBM12 (BioGRID) [PMID 33961781]; SGTA (IntAct/BioGRID) [PMID 32296183].